Gene list: hira
Species: Homo sapiens
Database: Harmonizome dataset GeneRIF Biological Term Annotations
Description: histone cell cycle regulator. This gene encodes a histone chaperone that preferentially places the variant histone H3.3 in nucleosomes. Orthologs of this gene in yeast, flies, and plants are necessary for the formation of transcriptionally silent heterochomatin. This gene plays an important role in the formation of the senescence-associated heterochromatin foci. These foci likely mediate the irreversible cell cycle changes that occur in senescent cells. It is considered the primary candidate gene in some haploinsufficiency syndromes such as DiGeorge syndrome, and insufficient production of the gene may disrupt normal embryonic development. [provided by RefSeq, Jul 2008] (NCBI Entrez Gene Database, 7290)
Set type: biological term
Association: gene-biological term associations from literature-supported statements describing functions of genes
Measurement: association by literature curation

Genes (6):
ASF1A, CABIN1, CHAF1B, H4C16, HIRA, UBN1
